Set: PMC7902901-Table 12.xlsx-NFKB1-Unnamed 7 NFKB1
Species: Homo sapiens
Database: Enrichr library Rummagene transcription factors
Study: PMC7902901
Set type: gene sets mined from supplementary tables of open-access papers
Resource: https://rummagene.com/

Genes (193):
AGPAT3, AK4, AK4P3, ANKZF1, ANO6, AOC3, ARG2, ARHGEF19, ASAP2, ASPHD2, ASXL3, ATF3, ATP6V0C, BAIAP2, BATF2, BCL7A, BHLHE41, BLK, BSN, CA11, CALCOCO2, CAMK2N1, CAPN11, CARM1, CD19,
CD274, CD79A, CD9, CDAN1, CDKN1A, CEACAM19, CEP250, CHAD, CIRBP, COL13A1, COQ10A, CREB3L4, CROCC, CRY2, CTSA, CXCL10, CXCR5, DAPP1, DCAF4, DCAF4L1, DCAF4L2, DCAF6, DCUN1D3, DDX51, DDX55,
DFFA, DNALI1, DNASE1L3, DRAM1, DSC2, DTX3L, ENDOD1, ESAM, EZH1, FAM167A, FANCE, FBXO6, FBXO9, FGFBP3, FGL2, FLVCR2, FUT4, GADD45B, GADD45G, GARIN5A, GDF7, GEMIN6, GGA2, GPATCH4, GPX1,
GRB7, GRHL1, GSTM1, GSTM5, GUK1, GYPC, ICAM1, ID3, IFI35, IFITM1, IFITM3, IL15, IL15RA, IL24, IL27, ILDR1, ILK, IMPDH2, IRF1, ITGB3, JAK2, KCNJ2, KLHDC7B, KLHDC8A, KREMEN1,
LACTB, LAP3, LDLR, LIMK1, LIMS1, LMNB1, LRRC14, LYSMD2, MAPRE1, MITF, MMP1, MMP11, MR1, MTHFD2, N4BP3, NAB2, NAPSA, NLRC5, NUB1, NUCB1, NXPH4, P2RX7, PARM1, PARP14, PARVB,
PBXIP1, PC, PCGF5, PEAR1, PGRMC1, PIK3AP1, PIK3C2B, PIM1, PLEK, POLB, POLR3B, POU2AF1, PPARGC1B, PPM1J, PRDX6, PRKAR2B, PROC, PRPS2, PRR11, PSME2, RAB4A, RAMP3, RCN1, RDH11, RIPK2,
RNF216, RRS1, SCD, SDC4, SECTM1, SEMA6C, SENP3, SH3BGRL2, SHF, SIN3B, SLC20A1, SLC6A4, SMTNL1, SOCS1, SORT1, SPARC, SPG7, SPSB4, SRC, SURF6, SYTL4, TBX6, TCN2, TEAD2, TGM2,
TMEM158, TNFSF10, TRAFD1, TRIM21, TSPAN9, TTC7B, TUBB1, UBTF, VAMP5, VCL, WSB2, XK, ZNF3, ZNF324, ZNF324B, ZNF438, ZSCAN18, ZSCAN2
